# NALM-16

Organism: Homo sapiens
Source: Enrichr library DepMap CRISPR GeneDependency CellLines 2023
Set type: genes whose CRISPR knockout reduces the fitness of a cancer cell line
Resource: https://depmap.org/

Genes (410):
SEPSECS, CHCHD3, CYC1, SOX4, CDK5RAP3, SLC25A29, NIPBL, COX11, SMARCC1, ZFX, TWF1, CSNK1D, TUBG2, ID3, ATIC, NDUFA13, DYNC1LI1, SMIM3, SLC25A10, GCSH, CAD, NDUFB4, POT1, RCC1L, SEC62,
EPC1, MRPL48, MYBL2, PPL, MRPS26, RBM12, KRAS, SAP130, GGTLC1, GNAQ, ATP6V0A2, ELOF1, KRTAP10-9, MEF2C, PSTK, NFATC3, CIT, MED23, SELENOW, CFAP410, RHOA, IGFBP1, GON4L, RPUSD4, RAC3,
BIRC2, CDS2, TAFAZZIN, NPB, CPAMD8, SUZ12, MEAF6, EFHD2, HNRNPUL2, TGFBRAP1, CBFB, TADA1, CARS2, WARS2, CNOT11, RSPH9, MTHFD1, UCHL5, LRP8, TADA3, H3C10, RNF31, GATAD1, KIF14, PARD6G,
PIK3CD, MED15, SMARCA4, TRIM9, CEP43, MBNL1, MRPS7, TFAP4, TEFM, TEDC2, DOT1L, KRTAP4-3, TMED9, RHBDF1, TKT, WDR6, NAMPT, DNAJA1, KHDC4, FOSL1, PTTG1, KDM5C, SETD1B, UBE4B, PRCC,
MAST2, CROCC, RABIF, LST1, COQ2, TSFM, MXRA7, RILP, UCN, PMM2, H1-2, AARS2, KCNK7, SLX9, PIK3CA, GCN1, FAM50A, H2AC7, GOT2, EGR2, IPPK, NMNAT1, ARID1A, MRPS18B, MRPL16,
LPAR5, FDX1, DCAF15, ZEB2, PTGES3, PIGH, RAB10, H3-4, CNIH4, FAM162A, UMPS, OR6C6, IRF4, CYB561D1, FH, CTNNBIP1, TRIM54, LIAS, DLK1, PHF12, OR1D5, TRIM8, C8orf33, SPPL3, H2AC25,
ZC3H13, C3orf38, HIF1AN, NDUFAF3, KAT2A, ANKH, LAGE3, ICMT, VPS8, OR2C3, EHMT2, ZNRD2, LEMD3, TAF5L, OR4K1, KATNB1, METTL1, MED24, ATN1, ITPR2, CITED4, C16orf86, SLC35A1, PDCD6IP, CCDC6,
MRPL28, SNRNP48, SLC25A38, SYNCRIP, MRPS28, NWD1, IFNLR1, ERG, ASB3, DET1, APC, MRPL24, MRPS31, NFYA, ZC3H4, ARHGEF5, CDK6, SDHB, SGPP1, RARS2, ERAL1, DDA1, IMPDH2, TIMM8A, CHTOP,
EPB42, POR, SYNPO2L, ATP5MC1, DEFB129, MRPL23, RCE1, CTBP2, NISCH, RBSN, COA5, ARMC10, DUXA, HID1, ATP5ME, TOX4, MSL1, TMEM242, ZNF593, ZNF273, SCG5, CASC3, MMGT1, MKI67, TUBA1A,
YTHDF2, PDCL, C2orf68, HOXD13, DLD, CCDC12, NAA38, DPY30, MRPL12, IWS1, MED19, NASP, HARS2, C1orf122, NFE2L3, MIB1, TMEM41B, CPD, RBM15, MRPL46, FNDC10, RASL10A, TIMMDC1, BAP1, GLRX5,
TADA2B, ARHGAP23, DIDO1, KIAA1143, PTCH2, VTI1B, NDUFA6, MRPL58, DNAJC19, MRPS30, NEK1, DMRTB1, STRIP1, AK2, TYRO3, RUNX1, ZFC3H1, FBLIM1, SEPHS2, CIROZ, PRKRIP1, TRIM28, KIAA2013, CCDC9, RRP36,
TRUB2, MRPL18, PAX5, SLC25A19, CARM1, PRDM10, SLC4A7, TFDP2, MYB, ATP5MG, TSEN34, WDR83OS, DRAP1, SPI1, RAB13, TBL1XR1, RBM5, EMC4, TACC3, PI4KB, UQCR10, IRS2, LRRC37A3, EPC2, ATF7IP,
LIN54, CA5A, ZNF592, POLQ, KCNJ9, VCPKMT, SSX5, SLC3A2, KMT2A, CENPF, LDLR, EEFSEC, CAB39, COP1, DROSHA, NFRKB, ADSS1, PFAS, MED10, ZNF638, TMX2, PROCA1, POLR1G, SMARCD1, ARPP19,
WDR48, WDR62, KMT2B, PCNT, DDX28, DHODH, C17orf58, FURIN, CEP131, DUOXA2, FAM229A, SDHAF1, BRPF1, TOR2A, CIMAP2, CHD8, LENG1, FOXN4, EBF1, MPV17L2, MANF, ADSS2, UBE2Z, EEF1AKMT3, SETD2,
FPGS, ARF6, ENSA, ZMYND8, THRAP3, MICOS10, PLEKHM1, RPUSD3, EPOP, METTL15, TSC22D2, ATP23, VEZF1, MSI2, TRAF2, UXS1, DERL2, CCND3, SACK1E, MAPKAP1, RIC8A, MTRF1L, RICTOR, EXOC8, MRPL51,
ERAS, SMG8, MRPL17, LENG8, MT2A, MEN1, TCERG1, ZNF687, C1QTNF4, MRPL50, CRAMP1, ZNF658, EP300, ALG10B, UBE2S, FKBP1A, SIGLEC11, SUCLA2, GART, RASA2, MRPS9, ATP1B3, P2RX1, TRNAU1AP, TRIR,
EIF4E2, ZFAND5, CDC25A, UBE2O, SETDB1, MTMR4, THOC6, MT1X, RAB6A, CNOT2
